GO term: organelle inner membrane
Species: Gallus gallus
Database: Gene Ontology annotations
Description: The inner, i.e. lumen-facing, lipid bilayer of an organelle envelope; usually highly selective to most ions and metabolites.
Identifier: GO:0019866
Parent terms: is a organelle membrane; part of organelle envelope
Child terms with annotated genes: nuclear inner membrane (40); mitochondrial inner membrane (320)
Aspect: cellular component
Further genes annotated only to more specific terms: 360
Evidence codes: IEA electronic annotation

Genes annotated directly (1):
- NEU4 (sialidase 4): located in, IEA
